Structure: R6
Species: Caenorhabditis elegans
Database: Alliance of Genome Resources curated wild-type expression
Description: Precursor of cells that form male sensory ray 6.
Identifier: WBbt:0006937
Parent terms: is a ray precursor cell

Genes expressed here (7):
- rnt-1 (Runt-related transcription factor rnt-1): (Nematoda Life Stage, in situ reporter) PMID:16236764
- mab-20 (Semaphorin-2A): (Nematoda Life Stage, in situ reporter) PMID:10648234
- bro-1 (Core-binding factor subunit beta homolog bro-1): (Nematoda Life Stage, in situ reporter) PMID:17706957
- hlh-2 (Helix-loop-helix protein hlh-2): (Nematoda Life Stage, immunohistochemistry) PMID:11076762
- lin-32 (Protein lin-32): (Nematoda Life Stage, in situ reporter) PMID:18413715; (Nematoda Life Stage, in situ reporter) PMID:11003845; 1 more
- madd-2 (E3 ubiquitin-protein ligase TRIM9): (Nematoda Life Stage, in situ reporter) PMID:20627078
- egl-5 (Homeobox protein egl-5): (Nematoda Life Stage, in situ reporter) PMID:12791273
